Organism: Homo sapiens
Source: Enrichr
Each entry lists genes read from a pathway figure of a published paper.

PMC7916866 F1: IRS1, NPY, IGF1, AGRP, IGF1R
PMC4816150 F2: PPARA, IRS1, IRS2, APPL1, MTOR
PMC6084457 F1: IDH1, VIT, LDHA, PTPMT1, CPT2, IDH2, MYC, BCAT1
PMC6196465 F2: GALT, GALE, UGP2, LALBA, HK1, PGM1, HK2
PMC6196657 F1: MYD88, STAT3, HAMP, TLR4, BMP6, JAK2
PMC6197618 F6: RHBDF1, ADAM17, AP1B1, TGFA, EGFR
PMC6198057 F1: AR, RHEB, BCL2, TSC2, TSC1, SIRT1
PMC6198132 F3: IK, BCL10, MANF, TRAF2, ATF6, TRIB3, ATF4
PMC6198670 F5: IL4, ARG1, IL13, CD28, CD27, CCR7
PMC6763723 F1: ELOVL1, ELOVL2, ELOVL5, ELOVL6, ELOVL3, ELOVL4, ELOVL7
PMC2806519 F8: RCAN1, CXCL8, RCAN2, CXCR2, RCAN3, PGF
PMC6199630 F15: APCS, FEN1, MRE11, ATM, EGFR, RAD50
PMC6199630 F6: MDC1, MRE11, BAX, ATM, BRCA1, BID, RAD50, MDM2
PMC6200280 F1: ZAP70, LCK, CD28, CP, LAT
PMC6200938 F6: PC, RHEB, ARF1, RALA, PCX, SLC3A2, SLC1A5
PMC6202673 F1: IL33, IRF4, CCL20, IL25, TLR4
PMC6981023 F6: EOMES, IL21, BCL6, STAT3, CD28, HIF1A
PMC6203794 F1: TGFB1, CD4, CD28, CTLA4, FOXP3
PMC6204183 F3: POMC, NMB, NMU, PMCH, NPY, GHRH, CGA
PMC6204284 F2: ENDOG, CAD, STAT3, CASP3, ATM
PMC6204373 F2: IL21, TRAF5, TRAF6, TRAF1, TRAF3, TRAF2, RELB
PMC3289952 F1: ABCA1, C9, ABCG1, LORICRIN, ABCA9
PMC3250228 F3: CBS, ALDH1L1, MTHFR, CYP2E1, DHFR
PMC3499976 F1: PSD, GSK3B, APC, CAT, MAP2, MAP1B, MUSK
PMC6206851 F1: FOXA1, EGF, JUN, FOS, GC
PMC6207163 F2: SRC, EGF, STAT3, PTEN, GRB2, MTOR, EGFR
PMC6207557 F1: SOCS3, TLR2, GSK3B, TRAF6, TLR4
PMC6207586 F6: C5, C6, C7, C9, TCN1, C3
PMC6207598 F2: MYD88, TRAF6, TLR9, TLR7, TLR4, TLR3
PMC6207917 F6: GSK3B, CPT1A, ACADL, SCP2, CD36
PMC6208163 F6: MAF, FTL1-PS2, FTL, GPX4, FTH1, HMOX1, MT1G, SLC7A11
PMC6209233 F10: RHOA, BAD, ILK, PTEN, BRAF, FYN, SHE, VASP
PMC6209728 F2: MMP1, LRP6, CCL3, LRP5, TNF
PMC6209965 F3: JUN, APC, SMO, MYC, FOS, MTOR, GLI1, EGFR
PMC6212405 F7: TEF, FOS, CASP3, LIF, TRAF2, MLKL, ITCH
PMC4022110 F1: C4B, C5, C6, C9, TCN1, C4A, C2, C3
PMC6212953 F1: SOCS3, SMAD3, SMAD2, APC, SMAD4, SRCAP, STAT3, EGFR
PMC7920247 F1: EGF, RHEB, PLP2, PTEN, TSC2, TSC1, PDK1
PMC6213175 F3: CASP6, CASP7, BAX, CASP3, FADD, MTOR
PMC6213406 F1: SREBF1, CCND1, STAT3, IPMK, MTOR

Collection: PFOCR Pathways 2023
